Organism: Homo sapiens
Source: Harmonizome
Protein-protein interactions inferred from membership in complexes

RBM7: ZCCHC8
  RNA binding motif protein 7.  (NCBI Entrez Gene Database, 10179)
INO80E: ACTR5, NFRKB, UCHL5, INO80
  INO80 complex subunit E.  (NCBI Entrez Gene Database, 283899)
CTR9: CDC73, PAF1, LEO1, SKIC8
  CTR9, Paf1/RNA polymerase II complex component. CTR9, parafibromin (CDC73; MIM 607393), LEO1 (MIM 610507), and PAF1 (MIM 610506) form the PAF protein complex, which associates with the RNA polymerase II subunit POLR2A (MIM 180660) and with a histone methyltransferase complex (Rozenblatt-Rosen et al., 2005 [PubMed 15632063]).[supplied by OMIM, Mar 2008] (NCBI Entrez Gene Database, 9646)
HEXIM1: LARP7, CCNT1, CDK9, MEPCE
  hexamethylene bis-acetamide inducible 1. Expression of this gene is induced by hexamethylene-bis-acetamide in vascular smooth muscle cells. This gene has no introns. [provided by RefSeq, Jul 2008] (NCBI Entrez Gene Database, 10614)
PCYT1B: PCYT1A
  phosphate cytidylyltransferase 1, choline, beta. The protein encoded by this gene belongs to the cytidylyltransferase family. It is involved in the regulation of phosphatidylcholine biosynthesis. Several alternatively spliced transcript variants encoding different isoforms have been found for this gene. [provided by RefSeq, Sep 2009] (NCBI Entrez Gene Database, 9468)
SLC46A3: XPO4, KIF2A, FN1
  solute carrier family 46, member 3.  (NCBI Entrez Gene Database, 283537)
MYO1B: ARL14EP, CUTC, SETDB1, ATF7IP
  myosin IB.  (NCBI Entrez Gene Database, 4430)
GAPVD1: ACTBL2, KDM3B, ARHGEF10
  GTPase activating protein and VPS9 domains 1.  (NCBI Entrez Gene Database, 26130)
TP53BP1: USP28
  tumor protein p53 binding protein 1.  (NCBI Entrez Gene Database, 7158)
HSPA4L: BANP
  heat shock 70kDa protein 4-like.  (NCBI Entrez Gene Database, 22824)
WDR61: CTR9, PAF1, LEO1, CDC73
  WD repeat domain 61. WDR61 is a subunit of the human PAF and SKI complexes, which function in transcriptional regulation and are involved in events downstream of RNA synthesis, such as RNA surveillance (Zhu et al., 2005 [PubMed 16024656]).[supplied by OMIM, Mar 2008] (NCBI Entrez Gene Database, 80349)
ZNF292: SHANK1, PPP1R12A, DNM3, DNM2, AFG1L
  zinc finger protein 292.  (NCBI Entrez Gene Database, 23036)
RMI1: TOP3A
  RecQ mediated genome instability 1. RMI1 is a component of protein complexes that limit DNA crossover formation via the dissolution of double Holliday junctions (Raynard et al., 2006 [PubMed 16595695]).[supplied by OMIM, Mar 2008] (NCBI Entrez Gene Database, 80010)
ZNF728: AASDH, TPD52L2, KIF21A, SGCZ, ATM, SNX25
  zinc finger protein 728.  (NCBI Entrez Gene Database, 388523)
UTP15: NOL11, WDR43
  UTP15, U3 small nucleolar ribonucleoprotein, homolog (S. cerevisiae).  (NCBI Entrez Gene Database, 84135)
RERGL: KLHL7
  RERG/RAS-like.  (NCBI Entrez Gene Database, 79785)
PYCRL: PIK3CA
  pyrroline-5-carboxylate reductase-like.  (NCBI Entrez Gene Database, 65263)
ZNF318: OBSCN
  zinc finger protein 318.  (NCBI Entrez Gene Database, 24149)
AMBRA1: GEN1
  autophagy/beclin-1 regulator 1.  (NCBI Entrez Gene Database, 55626)
CCAR1: PTBP2
  cell division cycle and apoptosis regulator 1.  (NCBI Entrez Gene Database, 55749)
G3BP2: CAPRIN1, G3BP1
  GTPase activating protein (SH3 domain) binding protein 2.  (NCBI Entrez Gene Database, 9908)
CEP97: CCP110, SFN, BANP
  centrosomal protein 97kDa.  (NCBI Entrez Gene Database, 79598)
KIF4B: KIF4A
  kinesin family member 4B.  (NCBI Entrez Gene Database, 285643)
MESDC1: MAP4K4
  mesoderm development candidate 1.  (NCBI Entrez Gene Database, 59274)
NSUN5P1: RELCH, EIF3L, RBP7
  NOP2/Sun domain family, member 5 pseudogene 1. This locus represents a transcribed pseudogene of a nearby locus on chromosome 7, which encodes a putative methyltransferase. There is also a third closely related pseudogene locus in this region. Alternative splicing results in multiple transcript variants of this gene. [provided by RefSeq, Jul 2013] (NCBI Entrez Gene Database, 155400)
C11ORF30: PHF12, KDM5A, SIN3B, MORF4L1
  chromosome 11 open reading frame 30.  (NCBI Entrez Gene Database, 56946)
RBM27: RBM26
  RNA binding motif protein 27.  (NCBI Entrez Gene Database, 54439)
CMTR1: NFYA
  cap methyltransferase 1.  (NCBI Entrez Gene Database, 23070)
BECN1: PIK3R4, PIK3C3, UVRAG, RUBCN
  beclin 1, autophagy related. Beclin-1 participates in the regulation of autophagy and has an important role in development, tumorigenesis, and neurodegeneration (Zhong et al., 2009 [PubMed 19270693]).[supplied by OMIM, Jul 2010] (NCBI Entrez Gene Database, 8678)
SERPINB3: SERPINB4, CALML3, S100A8, LGALS7B, SERPINB13
  serpin peptidase inhibitor, clade B (ovalbumin), member 3.  (NCBI Entrez Gene Database, 6317)

Collection: NURSA Protein-Protein Interactions
